Organism: Mus musculus
Source: Gene Ontology annotations
Aspect: biological process
Evidence codes: IMP mutant phenotype; ISO sequence orthology

Genes annotated directly (5):
- Fabp1 (fatty acid binding protein 1, liver): involved in, ISO
- Gm2a (GM2 ganglioside activator protein): involved in, ISO
- Psap (prosaposin): acts upstream of or within, IMP PMID:11371512
- Tmem106b (transmembrane protein 106B): acts upstream of or within, IMP (occurs in brain; occurs in lysosome; has input Ctsb; has input Dpp7) PMID:28728022
- Wrn (Werner syndrome RecQ like helicase): involved in, ISO

Further genes annotated to more specific terms (141):
Abr, Adcyap1, Akirin2, Akt2, Als2, Amph, Antxr1, Apc2, Arap1, Arhgap11a, Arhgap24, Arhgap35, Arhgap42, Arhgef16, Arhgef19, Arhgef5, Arhgef7, Asap3, Bcar3, Bcr, Bin1, Bmp2, Camk2b, Ccdc125, Ccn1,
Chp2, Coro1c, Crk, Crkl, Dab2ip, Dennd1a, Dennd1b, Dock10, Dock11, Dock8, Dock9, Ect2, Epha2, Evi5, Evi5l, Ezh2, F2rl1, Fgfr2, Fgfr3, Gna13, Gnao1, Grhl3, Grn, Hpca, Icam1,
Iqsec3, Itga2, Itga6, Itgb1, Kalrn, Lmf1, Map2k1, Mex3b, Mmut, Mtmr9, Mtss2, Myo9b, Ndel1, Nedd9, Net1, Nf1, Ntrk1, Odam, Pip5k1a, Pla2g5, Plin5, Plxnb1, Pnlip, Prelid1, Prex1,
Prss22, Prtn3, Psenen, Ptk2b, Rab11fip2, Rack1, Ralbp1, Ralgapa1, Ralgapa2, Ralgapb, Rangap1, Rap1a, Rap1gap, Rap1gds1, Rapgef1, Rapgef2, Rapgef3, Rasgrf1, Rasgrp1, Rasgrp2, Rcc2, Rcn3, Rgma, Rgn, Rgp1,
Rgs1, Rgs10, Rgs14, Rgs16, Rgs4, Rgs6, Rgs7, Rgs8, Rhoa, Rhoc, Rhog, Ric1, Rpl5, Rtn4r, S100a10, S1pr1, Scrib, Sema4d, Sfrp2, Sgsm3, Sh3bp1, Sipa1l1, Smad3, Snx13, Snx18,
Snx9, Srgap2, Syde1, Tank, Tbc1d2, Tbc1d20, Tbc1d30, Tbc1d7, Thy1, Tiam1, Tsc1, Usp17le, Usp6nl, Vav1, Vsir, Zc3h15

GO term: positive regulation of hydrolase activity
Any process that activates or increases the frequency, rate or extent of hydrolase activity, the catalysis of the hydrolysis of various bonds.
Identifier: GO:0051345
Synonyms: hydrolase activator; up regulation of hydrolase activity; up-regulation of hydrolase activity; upregulation of hydrolase activity
Parent terms: is a positive regulation of catalytic activity; is a regulation of hydrolase activity
Child terms with annotated genes: positive regulation of phosphatase activity (7); positive regulation of peptidase activity (10); positive regulation of GTPase activity (113); positive regulation of lipase activity (12)
